Disease: autosomal recessive nonsyndromic deafness 8
Species: Drosophila melanogaster
Database: Alliance of Genome Resources disease annotations
Description: An autosomal recessive nonsyndromic deafness that has material basis in mutation in the TMPRSS3 gene on chromosome 21q22.
Identifier: DOID:0110527
Synonyms: autosomal recessive deafness 8; AUTOSOMAL RECESSIVE NONSYNDROMIC HEARING LOSS 8; Deafness, Autosomal Recessive 10; Deafness, Autosomal Recessive 8/10; DEAFNESS, CHILDHOOD-ONSET NEUROSENSORY, AUTOSOMAL RECESSIVE 8; DFNB10
Parent terms: is a autosomal recessive nonsyndromic deafness
Evidence codes: IEA electronic annotation

Associated genes (2):
- CG3355 (uncharacterized protein): implicated via orthology, IEA based on TMPRSS3 (Hsa)
- CG4613 (uncharacterized protein): implicated via orthology, IEA based on TMPRSS3 (Hsa)
